Organism: Danio rerio
Source: FishEnrichr library GO Biological Process 2018
Set type: genes annotated to a Gene Ontology biological process

Genes (50):
homer1b atp2a2a atp2a2b trpv4 atp2c1 slc24a4b atp2b1b casr cax1 stim1a atp13a1 si:dkey-28b4 tmem203 atp2a1 atp2b1a gprc6a stim2a vdra gcm2 slc24a3 slc24a5 pth1a si:ch73-335m24 atp2b3b slc24a4a
atp2b2 rgn stc1l pth1r atp2b3a LOC571043 nr3c1 calca atp2a3 slc24a2b atp2a1l atp13a3 atp2b4 fgf23 wwox trpv6 slc24a1 stim2b tfap2b cav1 cax2 slc8a1a atp6v1aa fhl1b stim1b

Gene list: calcium ion homeostasis (GO:0055074)
